Alpha adrenergic receptor signaling pathway
Rattus norvegicus, PANTHER Pathway, Enrichment Map gene sets

Identifier: P00002
Note: members projected from human orthologs

Genes (15):
Adra1a, Adra1b, Adra2b, Adra2c, Gna11, Itpr1, Plcb1, Plcb2, Plcb3, Plcb4, Plce1, Prkca, Prkcd, Prkce, Prkcg
